# Cousin Syndrome

Organism: Rattus norvegicus
Source: Rat Genome Database disease ontology annotations
Evidence codes: ISO sequence orthology

Genes annotated directly (1):
- Tbx15 (T-box transcription factor 15): ISO from OMIM; ISO from CTD PMID:19068278; ISO from ClinVar PMID:25741868

Identifier: DOID:9004239
Synonyms: Craniofacial Dysmorphism, Hypoplasia of Scapula and Pelvis, and Short Stature; Pelvic shoulder dysplasia; PELVISCAPULAR DYSPLASIA; TBX15-RELATED DISORDER
Parent terms: is a dysostosis; is a syndrome; is a Growth Disorders; is a Craniofacial Abnormalities
